GO term: lactose catabolic process
Species: Gallus gallus
Database: Gene Ontology annotations
Description: The chemical reactions and pathways resulting in the breakdown of lactose, the disaccharide galactopyranosyl-glucose.
Identifier: GO:0005990
Synonyms: lactose breakdown; lactose catabolism; lactose degradation
Parent terms: is a lactose metabolic process; is a disaccharide catabolic process
Aspect: biological process
Evidence codes: IBA biological aspect of ancestor; IEA electronic annotation

Genes annotated directly (1):
- LCT (lactase): involved in, IBA; IEA
